PMC4237056-Table1.PDF-3-MARK1 MARK1
Homo sapiens, Enrichr library Rummagene kinases

Study: PMC4237056
Set type: gene sets mined from supplementary tables of open-access papers
Resource: https://rummagene.com/

Genes (37):
MBD5, MECP2, MED12, MEF2C, MEGF11, MET, MID1, MKKS, NDP, NF1, NFIX, NHS, NIPA1, NIPBL, NLGN3, NLGN4X, NLGN4Y, NPHP1, NRXN1, NRXN2, NSD1, NTF3, NTF4, OCRL, OPHN1,
OTC, OTX1, OXTR, PAFAH1B1, PAH, PCDH19, PHF6, PHF8, PITX1, POGZ, POMGNT1, POMT1
